# dendritic cell type 1, bone marrow

Organism: Homo sapiens
Source: Human Reference Atlas ASCT+B tables
Organ: bone marrow
References: https://doi.org/10.3109/10428194.2013.781167

Gene markers (3):
CADM1, XCR1, CLEC9A

Protein markers (10):
HLA-DR+ CD3- CD19- CD11c+/lo CD14- CD16- CD1c+ CD141- CD123- CD56-

Located in: Bone marrow
